# mid zone hepatocyte, liver

Organism: Homo sapiens
Source: Human Reference Atlas ASCT+B tables
Organ: liver

Gene markers (3):
CYP2A7, HAL, CYP3A4

Located in: hepatic plate
